# hsa-miR-128

Organism: Homo sapiens
Source: miRecords validated targets

Validated targets (12):
- ADORA2B (adenosine A2b receptor): PMID 20388705
- AFF1 (ALF transcription elongation factor 1): PMID 19749093
- AGO1 (argonaute RISC component 1): PMID 20042474
- BMI1 (BMI1 proto-oncogene, polycomb ring finger): PMID 19010882
- DBI (diazepam binding inhibitor, acyl-CoA binding protein): PMID 20042474
- DCX (doublecortin): PMID 19713529
- E2F3 (E2F transcription factor 3): PMID 18810376
- KMT2A (lysine methyltransferase 2A): PMID 19749093
- LDLR (low density lipoprotein receptor): PMID 20042474
- NTRK3 (neurotrophic receptor tyrosine kinase 3): PMID 19370765
- RELN (reelin): PMID 19713529
- TXNIP (thioredoxin interacting protein): PMID 20042474
